Entacmaea quadricolor: curated Gene Ontology annotations
Source: UniProt-GOA
Evidence codes: ISS sequence or structural similarity

extracellular region (cellular component, GO:0005576)
- P0DMX3 (Cytolysin EnT): located in, ISS

nematocyst (cellular component, GO:0042151)
- P0DMX3: located in, ISS
